IKZF1 (IKAROS family zinc finger 1)
Homo sapiens, ChEA3 tissue library, skin

Content: genes co-expressed with the factor in samples of this tissue

Co-expressed genes (300):
NCKAP1L DOCK2 GVINP1 CORO1A SNX20 CD2 DOCK8 WDFY4 LCP1 TIFAB AKNA PTPRC SASH3 ARHGAP30 ARHGAP45 TRAF3IP3 PARVG TRAJ12 TBC1D10C E2F3P1 TRAJ19 P2RY10 CD53 CXCR3 FGD3
RP11-686D22.10 TRAJ13 ABCD2 UBASH3A IL2RG CD3E ITGAL IL10RA CD48 JAML TRAJ28 PIK3R5 PIK3CG NLRC3 TRAJ14 PLCB2 CIITA BIN2 SLAMF1 TRAJ20 CD84 TRAJ10 ARHGAP25 TRAJ17 ANTXRLP1
TFEC PTPRCAP TRAJ33 FMNL1 TRAJ21 BIRC3 TRAJ26 SPOCK2 ITK TRAJ25 ITGB2 CYTH4 TRBJ1-6 CD80 C11orf21 TRBC1 TOMM20P2 NLRC5 TRAJ3 ZNF831 TRAJ18 CD74 FYB1 ARHGAP9 TRAJ29
TRAJ37 TRAJ16 TRAJ31 GPR174 TRAJ34 TRAJ22 IRF8 CD5 FLT3 IL21R RP11-1094M14.8 SKAP1 CYTIP RNF213 LAPTM5 TRAJ9 BATF TRAJ1 ITGAX TRAJ2 TMC8 ARHGAP4 PPP1R16B CXCL9 RASAL3
RESF1 SLCO2B1 CYBB TRAC TRBJ1-5 ATP2A3 TAGAP TRAJ36 ACAP1 CLEC2D CD3D RASSF2 HCLS1 AOAH LTB WIPF1 MYO1G PSTPIP1 PTPN7 MPEG1 TRAJ4 IL18RAP ADCY7 CD4 GPRIN3
TRBJ1-4 RCSD1 TRAJ8 EVL MS4A1 SEMA4D TRAJ24 CTHRC1P1 LCP2 IL2RB ITGAM TRAJ44 JAKMIP1 TRAJ27 ADAM28 HLA-DPB1 TRBJ1-3 WDR74 SIRPG ARHGEF6 PTPN6 DENND2D FNBP1 TRAJ5 TRAJ32
MYO1F NAPSB FGR TRAJ6 PLEK RASSF5 TRAJ38 JAK3 HLA-DPA1 ANKRD44 BTK TNFSF8 ALOX5 LY75 FGD2 ENTPD1 ARHGDIB HLA-DMB MRC1 RASSF4 TRAJ7 TRAJ45 CCDC88B ADA2 S1PR4
LDLRAD4 PRKCH CSF1R TRGV4 ZNF354B CSF2RB CD226 TRAT1 ELMO1 IKZF3 GIMAP5 CCR5 CCDC88C TCF7 SELPLG CARINH CD28 TSPOAP1 RASGRP1 AC013264.1 WAS FAM78A SAMHD1 IL17REL TTC24
FEZF2 TNFRSF1B SELL CD163 TRAJ30 TRBV28 ITPR1 CLEC10A SIGLEC1 MS4A6A CCR8 KLHL6 CD244 SPN HLA-DOA TRBJ1-2 PARP8 HCK SMG1P3 PEBP1P3 TRAJ40 BTLA HLA-DQA1 PTPN22 SLA
TRAJ39 TESPA1 FMNL3 CTLA4 SYNE3 TRGV1 INPP4A TNFRSF4 SPI1 NPIPB4 HLA-DRA CTSS IL16 PSD4 NPAP1P4 ADAMDEC1 CD52 PRKCB NBPF19 CD96 AKAP13 PDSS1P1 SFMBT2 SLAMF8 APOL6
MGAT4A FCGR2C P2RY8 RP11-322D14.1 PLA2G2D TRAJ42 FERMT3 RP11-558F24.2 LILRB4 CCR7 TRAJ43 FGL2 CYLD CMKLR1 MARCHF1 FCRL3 TRAV13-2 LAIR2 HERC1 CXorf65 NPIPB5 LGALS2 RP11-120K18.3 PZP2P MTCO2P33
F13A1 C4orf50 FUT7 FCGR2B ATM STK17B PTPRE CARMIL2 TRGV2 STK4 IL4I1 CLEC7A CFLAR ICOS FAM30B UTRN CCL19 SIT1 CD37 RIMBP3 TLR1 APOBR ADGRG5 TIGIT UNC13D
